intracellular sterol transport
Macaca mulatta, Gene Ontology annotations

The directed movement of sterols within cells.

Identifier: GO:0032366
Parent terms: is a sterol transport; is a intracellular lipid transport
Child terms with annotated genes: intracellular cholesterol transport (25)
Aspect: biological process
Evidence codes: IBA biological aspect of ancestor; IEA electronic annotation

Genes annotated directly (5):
- ARV1 (ARV1 homolog, fatty acid homeostasis modulator): involved in, IEA
- GRAMD1A (GRAM domain containing 1A): involved in, IBA
- GRAMD1B (GRAM domain containing 1B): involved in, IBA
- GRAMD1C (GRAM domain containing 1C): involved in, IBA
- NPC2 (NPC intracellular cholesterol transporter 2): involved in, IEA

Further genes annotated to more specific terms (21):
ABCA1, ABCG1, DCTN1, LDLR, LDLRAP1, NPC1, OSBP, OSBPL1A, OSBPL2, PIP4K2A, RAB7A, RELCH, SERAC1, STAR, STARD4, TPCN2, TSPO2, VPS51, VPS52, VPS53, VPS54
